Transcription factor: HMG20B (high mobility group 20B)
Species: Homo sapiens
Database: ChEA3, GTEx co-expression library
Content: the 300 genes whose expression follows the factor's most closely across GTEx samples

Co-expressed genes (300):
CTDSP1, UNC45A, LINC01963, KIF1B, MAPT, OSBPL5, AASDHPPT, STAT6, OTUD6B-AS1, PPP1R3F, DENND5B, AAK1, MYL6, NSMCE4A, MAPRE3, CAMK2B, NKIRAS1, NEURL1, SNHG33, MARVELD1, CCDC102A, RBFOX1, KIF21A, SMIM13, YWHAE,
GDAP1, PGBD5, KBTBD6, NDRG4, TEAD3, APOO, CLCN4, TTBK1, EFR3B, ANK2, RPS6KL1, RAB39B, ABHD14A, TMCO4, RCHY1, EEF1A2, SCAMP5, TRIP6, CELF4, ATP6V0A1, RNFT2, TRIOBP, HS1BP3, DNAJC7, FAM169A,
FAM217B, TERF2IP, PWAR6, SPNS1, KCNQ2, ACSL6, CACNA1B, RALYL, MAPK9, SYNJ1, ACTL6B, KNDC1, KIAA0319, WDR7, CORO1B, SCN2B, NECAP1, RNF157, TNRC18, CPT1C, CDK5R1, NMNAT2, MYT1L, AP3B2, OCIAD1,
DYNLL2, HDHD2, ADD2, TCEAL6, TERF2, SNU13, CDIP1, MTMR7, FRRS1L, GDAP1L1, BRINP1, GPHN, SPOCK2, KIFAP3, KIF3A, KIF1A, BTRC, TMEM59L, NYAP1, SNX33, SPATA2, ANKRD46, TMEM161B-DT, TSPYL1, TCEAL5,
MAPK8IP2, RGS7, VBP1, LHFPL4, NOL4, BEX2, TATDN3, WDR1, CACNG7, AMIGO1, TSPAN7, MLLT11, SV2A, JPH4, PRKCZ, UNC79, FAM171A2, FSD1L, BEND6, NOP53, GPR19, PNMA8A, SYT3, SNAP91, WSB2,
ADGRB3, ATP6V0E2, UBE2QL1, RUNDC3A, RELA, MTMR9, GDPD1, YWHAG, BCL7C, FSD1, RIPPLY2, BSN, PREPL, ASTN1, BEX1, ACYP2, SNAP25-AS1, NSF, ATP1A3, APBA2, CEND1, SCN3A, SLC4A1AP, CELF5, CLASP2,
LRRTM2, KCNJ9, ATP2B3, APC2, IQSEC2, FAIM2, SVOP, UNC13A, GABRB3, DLG4, TECTA, GRIA2, BTBD8, KMT5A, RBPMS, TAGLN3, SNN, CLVS1, TRIM23, SBK1, ATPAF1, HSDL1, GPRASP3, MAP7D2, SLC12A5,
UNC80, CHRNB2, SLC7A14, TMEM109, CTXN2, MYO5A, SPTBN4, CADPS, NAP1L2, SEPTIN3, AGAP2, GPRIN1, DNM3, TGFB1I1, MANEAL, RBM42, ARHGAP1, PAWR, ATP2B2, PRRT3, LRRTM3, HOXA3, LRP1B, RPL10A, CELF3,
HPCAL4, ATCAY, SEC61A2, ALDH5A1, FBXW11, INA, GNAO1, FBLL1, IQSEC3, ATP8A2, DYNC1I1, DVL3, HOMER1, FBXO41, HMGCLL1, RIMKLA, RAB3A, ISCA1, TMEM170B, SMIM18, VMA21, ASPNAT, CASKIN1, CDK16, STMN3,
SYT11, CAVIN1, CRMP1, KCNT1, LANCL2, STX1B, USP22, FOXP1, ZC3H8, NOVA2, ATP6V1G2, SYP, NRCAM, UBQLN2, GPR158, JAKMIP2, GRIN1, CORO2B, LZTS3, REEP2, STAU2, APBA1, GDI1, NALF1, LMTK3,
KIF5C, GABRG2, GNG3, CALM1, MAGEE1, RTN1, HDDC2, LTBR, TRIM37, TRIM9, BRSK1, DNAJC6, CNKSR2, CGREF1, CSMD1, PURG, LZTS2, TSPYL4, ACTR3B, FAM131B, PRR36, PSD3, PCMT1, ELAVL3, SAMD14,
NUDT3, OPCML, B4GALNT1, KIAA0513, CPNE6, MYO1C, GPR162, CAMTA1, TUBGCP4, AMER3, MICU2, PODXL2, ADAM23, GLRB, CDH10, SCN1B, LRRC4B, SULT4A1, USP46, PIEZO1, TRIM46, NAP1L3, TMEM179, SLC35F3, UNC5A
